Organism: Mus musculus
Source: Mouse Genome Informatics, Mammalian Phenotype annotations of single-gene genotypes

Genes whose perturbation gives this phenotype (2):
- Men1 (multiple endocrine neoplasia 1): Men1<tm1.1Gfk>/Men1<+> PMID:17044021; Men1<tm2.1Gfk>/Men1<+> PMID:17044021; Men1<tm1Zqw>/Men1<+> PMID:12819299
- Cul9 (cullin 9): Cul9<tm1.2Yxi>/Cul9<+> PMID:21487039

Phenotype: increased insulinoma incidence
greater than the expected number of a benign epithelial neoplasm with a glandular organization arising in the pancreatic islet beta cells, occurring in a specific population in a given time period; these tumors secrete excess insulin
Identifier: MP:0003364
Synonyms: increased beta-cell adenoma incidence; increased beta-cell tumor incidence; increased insuloma incidence; increased pancreatic beta cell tumor incidence
Parent terms: is a increased pancreatic islet cell adenoma incidence
